Set: IFNA1
Organism: Homo sapiens
Source: Harmonizome dataset MSigDB Cancer Gene Co-expression Modules
Set type: co-expressed gene
Association: gene-gene associations by co-expression of genes across collections of microarray samples
Measurement: gene expression by microarray or RNA-seq
interferon, alpha 1. The protein encoded by this gene is produced by macrophages and has antiviral activity. This gene is intronless and the encoded protein is secreted. [provided by RefSeq, Sep 2011] (NCBI Entrez Gene Database, 3439)
Link: http://www.broadinstitute.org/gsea/msigdb/cards/MORF_IFNA1

Genes (207):
SLC6A2, PAX6, COL14A1, R3HCC1L, SULT4A1, ATXN3, MON2, BMP10, FAM110B, ZNF202, PDE4D, SLC26A4, BRD4, RREB1, IGKV7-3, AKAP3, SLC4A8, PVR, GCA, COL19A1, PLPPR4, SPRR2C, RXRG, FZD5, DKFZP434C153,
EYA1, OR10H3, COL8A1, TBX19, FGF2, SERPINA4, P2RY10, GABRB2, MPP3, MAP2, GPR19, ATP2B2, GJB5, HSD3B2, PDE6A, S100A5, PRKCA, SLC15A1, ISL1, GRIK1, ADAMTSL3, MAP3K1, PPM1E, LRP4, PTPRR,
AMMECR1, SIX6, TTTY1, ADGRL2, FLRT2, KPNA1, LIPC, KRT34, ABO, FUT1, HSPA1L, CMKLR2, NR1I2, GLRA3, DAZL, FGA, ABCB10, NPFF, DOK5, APOBEC1, IL7, NR3C2, CRHR1, ZNF132, FOSL1,
ZBTB14, GPR171, CDH8, CEP162, EDIL3, CCR3, DNAJC22, PCDHB17P, HNF1A, COQ7, NHEJ1, ATP10B, NOL4, C6, OR2B6, MC5R, MYH2, LECT2, SLC17A1, MLLT10, RYR1, SPA17, HCRTR2, CCN6, POLR1HASP,
ERCC4, THPO, ROR2, CALN1, ZNF157, POU6F2, ATF2, MAGEA8, PGM3, CAMTA1, ATF6B, DMD, IPO9, NTNG2, HEPH, CPB2, B4GALT6, LILRA1, IFNA10, ITGBL1, PART1, LGI1, RYR3, GUCY2F, GPR18,
CLCN4, AOC4P, CAMK4, DMPK, PSD, STAC, GCM1, TSSK2, DRD1, GNG4, KLRC4, CFH, ZBTB40, DDI2, IFNA8, TPD52L1, JADE3, MDM2, PCM1, NPAS2, LDB3, TNK1, PTPRB, ATP8B1, ITIH3,
SIM2, DDX52, FAM153B, IFNA14, PSG1, TMEM26, SPAG11B, MAP2K7, SUPT3H, IL4, RORB, HTR1E, EXOC4, CADM4, IFNA1, CACNA2D1, KCNA5, NEB, TTN, CTSB, ZSCAN26, DBT, ST8SIA1, CDR1, RBBP7,
COLGALT2, GYPA, F2RL1, ATP4B, IFNW1, IFNA2, TRIM24, PHLDB1, TLL1, JRKL, RB1CC1, FBXL4, ADAM20, CDKL5, SGCD, ZNF141, MAGEA9, SMYD3, TBXT, FGF18, OTC, CLCN3, CDC73, CXCL5, SLC46A3,
KRT2, FSHR, PHOX2B, ABCB1, CYP2E1, GUCY2C, RAD51D
